Organism: Candida albicans SC5314
Source: Gene Ontology annotations
Aspect: molecular function
Evidence codes: IBA biological aspect of ancestor; IDA direct assay; IEA electronic annotation; IGI genetic interaction; IMP mutant phenotype; ISS sequence or structural similarity

Genes annotated directly (30):
- INO2 (Ino2p): enables, IDA PMID:17588177
- HTA1 (Hta1p): enables, IDA PMID:17220463; IEA
- RAD52 (recombinase): enables, ISS PMID:15306020
- WOR1 (transcription factor WOR1): enables, IDA PMID:18303948; IDA PMID:17880264; IDA PMID:16899543; IBA
- RIM101 (alkaline-responsive transcriptional regulator): enables, IDA PMID:12912891; IDA PMID:16963637; IDA PMID:18487064
- MTLALPHA2: enables, IDA PMID:16950924; IEA
- REP1 (Rep1p): enables, IDA PMID:36723430; IEA
- CZF1 (Zn(II)2Cys6 transcription factor CZRF1): enables, IDA PMID:9593148
- RBF1 (Rbf1p): enables, IDA PMID:9043119; IDA PMID:9043120; IMP PMID:9043120
- GCF1 (Gcf1p): enables, IDA PMID:17220463; IDA PMID:19332824; IDA PMID:37207342
- EFG1 (KilA-N domain-containing central transcriptional regulator EFG1): enables, IMP PMID:11395474; IDA PMID:12798685; IDA PMID:11395474
- NHP6A (high-mobility group nucleosome-binding protein): enables, IDA PMID:17220463
- RAP1 (DNA-binding transcription factor): enables, IDA PMID:14745778
- MTLA1 (Mtla1p): enables, IDA PMID:16950924; IEA
- HAP5 (Hap5p): enables, IGI with SGD:S000005885 PMID:16215174; IMP PMID:16215174; IEA; ISS PMID:16215174
- MCM1 (transcription factor): enables, IDA PMID:18303948; IDA PMID:38921373
- RAD53 (serine/threonine/tyrosine protein kinase): enables, IDA PMID:41051314
- TBP1 (TATA-binding protein): enables, IDA PMID:9537374; IEA
- CSR1 (Csr1p): enables, ISS PMID:10705369
- FKH2 (forkhead family transcription factor): enables, IDA PMID:38921373
- HIR1 (Hir1p): contributes to, IMP PMID:34289370
- CPH1 (homeodomain family transcription factor): enables, IDA PMID:8083193
- TAC1 (Tac1p): enables, IDA PMID:15590837; IEA
- CAALFM_C405630WA (DNA-directed RNA polymerase II core subunit): enables, IEA | contributes to, IEA
- OFI1 (Ofi1p): enables, IDA PMID:38167837
- RPB11 (DNA-directed RNA polymerase II core subunit): enables, IEA | contributes to, IEA
- MTLA2 (Mtla2p): enables, ISS PMID:14745027
- CAALFM_C104180WA (uncharacterized protein): enables, IDA PMID:17220463; IEA; IBA
- INO4 (Ino4p): enables, IDA PMID:17588177
- SIN3 (transcriptional regulator): enables, IDA PMID:12798685

Genes annotated directly: enables, IEA (139):
- ADAEC (Adaecp)
- APN1 (DNA-(apurinic or apyrimidinic site) lyase)
- APN2 (DNA-(apurinic or apyrimidinic site) lyase)
- ARO80 (Aro80p)
- ASG1 (Asg1p)
- CAALFM_C103260WA (ssDNA-dependent ATPase)
- CAALFM_C105230WA (DNA-directed RNA polymerase III subunit)
- CAALFM_C105750CA (uncharacterized protein)
- CAALFM_C107050CA (ATP-dependent 5'-3' DNA helicase)
- CAALFM_C107490CA (DNA-directed DNA polymerase alpha subunit)
- CAALFM_C112820CA (DNA-directed RNA polymerase core subunit)
- CAALFM_C113820CA (uncharacterized protein)
- CAALFM_C201070WA (DNA-directed RNA polymerase I subunit)
- CAALFM_C201240CA (uncharacterized protein)
- CAALFM_C201870CA (uncharacterized protein)
- CAALFM_C205860CA (uncharacterized protein)
- CAALFM_C208950WA (uncharacterized protein)
- CAALFM_C300830CA (DNA ligase (ATP))
- CAALFM_C301220WA (uncharacterized protein)
- CAALFM_C304740CA (DNA topoisomerase 3)
- CAALFM_C305010CA (DNA helicase)
- CAALFM_C306150WA (uncharacterized protein)
- CAALFM_C400260WA (histone demethylase)
- CAALFM_C400390WA (chromatin-binding transcription coactivator)
- CAALFM_C403040WA (DNA-directed RNA polymerase core subunit)
- CAALFM_C403680CA (uncharacterized protein)
- CAALFM_C404510WA (transcription factor TFIIIC subunit)
- CAALFM_C405870CA (uncharacterized protein)
- CAALFM_C407060WA (DNA-directed RNA polymerase III core subunit)
- CAALFM_C600290WA (uncharacterized protein)
- CAALFM_C600540WA (uncharacterized protein)
- CAALFM_C601550CA (DNA-directed DNA polymerase gamma)
- CAALFM_C702100WA (uncharacterized protein)
- CAALFM_C702160WA (uncharacterized protein)
- CAALFM_CR02890CA (DNA-directed RNA polymerase III subunit)
- CAALFM_CR02970CA (TFIIH/NER complex ATPase/helicase subunit)
- CAALFM_CR04560CA (multifunctional nuclease)
- CAALFM_CR05550CA (DNA-directed RNA polymerase III core subunit)
- CAALFM_CR06530WA (uncharacterized protein)
- CAALFM_CR10750CA (uncharacterized protein)
- CAS1 (ATP-dependent DNA helicase)
- CAT8 (DNA-binding transcription factor)
- CDC27 (anaphase promoting complex subunit)
- CDC46 (MCM DNA helicase complex subunit)
- CDC47 (DNA replication licensing factor MCM7)
- CDC54 (MCM DNA helicase complex subunit)
- CIRT4B (Cirt4bp)
- CM_00340W
- CTA4 (oleate-activated transcription factor)
- CTA7 (Cta7p)
- CUP2 (Cup2p)
- CUP9 (transcription factor CUP9)
- DAL81 (Dal81p)
- DPB2 (DNA polymerase epsilon noncatalytic subunit)
- EFH1 (KilA-N domain-containing transcriptional regulator EFH1)
- EXO1 (Rad2 family nuclease)
- FGR17 (Fgr17p)
- FGR27 (Fgr27p)
- GRF10 (Grf10p)
- HAP2 (Hap2p)
- HHF1 (histone)
- HHF22 (histone)
- HHT1 (Hht1p)
- HHT2 (histone)
- HHT21 (Hht21p)
- HMI1 (ATP-dependent 3'-5' DNA helicase)
- HTA2 (histone H2A)
- HTA3 (histone H2AZ)
- HYS2 (DNA-directed DNA polymerase delta subunit)
- INO80
- MAC1 (Mac1p)
- MBF1 (Mbf1p)
- MBP1 (transcription factor)
- MCM2 (MCM DNA helicase complex subunit)
- MCM3 (MCM DNA helicase complex subunit)
- MCM6 (MCM DNA helicase complex subunit)
- MPH1 (3'-5' DNA helicase)
- MRR1 (Mrr1p)
- MRR2 (Mrr2p)
- NTG1 (bifunctional N-glycosylase/AP lyase)
- ORC3 (origin recognition complex subunit 3)
- ORC4 (origin recognition complex subunit 4)
- ORC6
- PDS5 (Pds5p)
- POB3 (FACT complex subunit)
- POL1 (DNA-directed DNA polymerase alpha catalytic subunit)
- POL2 (DNA polymerase epsilon catalytic subunit)
- POL3 (DNA-directed DNA polymerase delta)
- POL30 (proliferating cell nuclear antigen)
- POL5 (DNA-directed DNA polymerase)
- PPR1 (Ppr1p)
- PUT3 (Put3p)
- PZF1 (Pzf1p)
- RAD1 (ssDNA endodeoxyribonuclease)
- RAD18 (E3 ubiquitin-protein ligase)
- RAD2 (ssDNA endodeoxyribonuclease)
- RAD3 (TFIIH/NER complex ATP-dependent 5'-3' DNA helicase subunit)
- RAD4
- REV3 (Rev3p)
- RFA1 (replication factor A subunit protein)
- RFA3
- RFC2 (replication factor C subunit 2)
- RFC3 (replication factor C subunit 3)
- RFC4 (replication factor C subunit 4)
- RFC5 (replication factor C subunit 5)
- RFX1 (Rfx1p)
- RFX2 (Rfx2p)
- RLM1 (Rlm1p)
- RON1
- RPA135 (DNA-directed RNA polymerase I core subunit)
- RPA190 (DNA-directed RNA polymerase I core subunit)
- RPC10 (DNA-directed RNA polymerase core subunit)
- RPC19 (DNA-directed RNA polymerase core subunit)
- RPC40 (DNA-directed RNA polymerase core subunit)
- RPC53 (DNA-directed RNA polymerase III subunit)
- RPO26 (DNA-directed RNA polymerase core subunit)
- RPO41 (DNA-directed RNA polymerase)
- RTF1 (Rtf1p)
- SMC3 (cohesin subunit)
- SPT6 (chromatin-remodeling histone chaperone)
- STB5 (Stb5p)
- SUC1 (transcription factor)
- SWI1 (Swi1p)
- SWI4 (SBF complex DNA-binding subunit)
- SWI6 (transcriptional regulator)
- TERT (Tertp)
- TFG1 (transcription factor IIF subunit)
- TOP1 (DNA topoisomerase 1)
- TOP2 (DNA topoisomerase 2)
- YOX1 (Yox1p)
- ZCF10 (Zcf10p)
- ZCF13 (Zcf13p)
- ZCF15 (Zcf15p)
- ZCF24 (Zcf24p)
- ZCF25 (Zcf25p)
- ZCF26 (Zcf26p)
- ZCF29 (Zcf29p)
- ZCF38 (Zcf38p)
- ZCF5 (Zcf5p)

Genes annotated directly: enables, IEA; IBA (9):
- CAALFM_C404620CA (uncharacterized protein)
- CAALFM_C406660WA (uncharacterized protein)
- ISW2 (DNA translocase)
- LIG4 (DNA ligase (ATP))
- CAALFM_C107470CA (double-stranded DNA-dependent ATPase)
- CAALFM_C107480CA (uncharacterized protein)
- YBL053 (Ybl053p)
- SPO11 (Spo11p)
- RFC1 (replication factor C subunit 1)

Genes annotated directly: enables, IBA (22):
- CAALFM_C103360WA (chromatin-remodeling ATPase)
- CAALFM_C107340WA (chromatin-remodeling ATPase)
- CAALFM_C107960WA (uncharacterized protein)
- CAALFM_C208180CA (ribosome biosynthesis protein)
- CAALFM_C301310WA (putative ATPase)
- CAALFM_C307630CA (uncharacterized protein)
- CAALFM_C701270CA (uncharacterized protein)
- CAALFM_CR09050CA (uncharacterized protein)
- CAALFM_CR10440WA (uncharacterized protein)
- CSM3 (Csm3p)
- CTF18 (Ctf18p)
- FUN30
- HTB1 (histone H2B)
- MGM101 (Mgm101p)
- PDC2 (Pdc2p)
- PTH2 (Pth2p)
- SMC1 (cohesin subunit)
- SNF2 (SWI/SNF catalytic subunit)
- STH1
- TAF12
- TAF12L
- TAF4 (Taf4p)

Further genes annotated to more specific terms (188):
ACE2, ADA2, ADR1, AHR1, ASH1, ASH2, BAS1, BCR1, BRF1, BRG1, BRN1, CAALFM_C102390WA, CAALFM_C103270WA, CAALFM_C106120CA, CAALFM_C107260CA, CAALFM_C109110WA, CAALFM_C110920WA, CAALFM_C111690WA, CAALFM_C111910WA, CAALFM_C114050CA, CAALFM_C202110CA, CAALFM_C202530WA, CAALFM_C202630WA, CAALFM_C205640WA, CAALFM_C207370WA,
CAALFM_C208420WA, CAALFM_C302760CA, CAALFM_C307690CA, CAALFM_C400030CA, CAALFM_C401020CA, CAALFM_C401910WA, CAALFM_C402820WA, CAALFM_C406090CA, CAALFM_C406150CA, CAALFM_C406840WA, CAALFM_C407220CA, CAALFM_C502780WA, CAALFM_C503030WA, CAALFM_C504410CA, CAALFM_C504610WA, CAALFM_C603550CA, CAALFM_C700210CA, CAALFM_C701400CA, CAALFM_CR00060CA, CAALFM_CR01790CA, CAALFM_CR02430CA, CAALFM_CR02510WA, CAALFM_CR03340CA, CAALFM_CR03440WA, CAALFM_CR03510WA,
CAALFM_CR03590CA, CAALFM_CR04120CA, CAALFM_CR04310CA, CAALFM_CR04600WA, CAALFM_CR05560WA, CAALFM_CR10000CA, CAP1, CBF1, CCE1, CDC45, CDC6, CDL1, CPH2, CRZ1, CR_05370W_A, CSE4, CTA8, CTF1, CWT1, DLH1, DPB4, FCR3, FHL1, FPG1, GAL4,
GAT1, GCN4, GLN3, GZF3, HAL9, HAP3, HAP31, HAP43, HCM1, HFL2, HHO1, HMO1, HMS1, HOT1, IFH1, ISC1, LEU3, LYS14, LYS142, LYS143, LYS144, MED15, MED8, MET28, MET32,
MET4, MIF2, MIG1, MIG2, MIS11, MLH1, MNL1, MSH2, MSH3, MSH6, MSN4, MTLALPHA1, NCB2, NDT80, NPL6, NRG1, OGG1, ORC1, ORC2, ORC5, PHO4, PIF1, PIM1, PMS1, PSO2,
RAD10, RAD14, RAD32, RAD50, RAD51, RAD57, RCA1, REV1, RFA2, RFG1, RGT1, RIM1, ROB1, RPB7, RPN4, RRN11, RTG1, RTG3, SBP1, SEF1, SEF2, SEN1, SFL1, SFL2, SFU1,
SKN7, SKO1, SMC2, SMC4, SMC5, SMC6, SSN6, STB3, STP2, TBF1, TCC1, TEC1, TEN1, TFC4, TRY5, TSM1, TYE7, UGA3, WAR1, WOR3, WOR4, WSS1, YCG1, YCS4, YKU80,
ZCF11, ZCF14, ZCF16, ZCF19, ZCF21, ZCF23, ZCF31, ZCF32, ZCF39, ZCF8, ZCF9, ZMS1, ZNC1

GO term: DNA binding
Any molecular function by which a gene product interacts selectively and non-covalently with DNA (deoxyribonucleic acid).
Identifier: GO:0003677
Parent terms: is a nucleic acid binding
Child terms with annotated genes: DNA secondary structure binding (5); DNA template activity (1); damaged DNA binding (20); double-stranded DNA binding (166); single-stranded DNA binding (45); DNA binding, bending (2); chromatin DNA binding (15); sequence-specific DNA binding (172); DNA end binding (1); G-quadruplex DNA binding (1); flap-structured DNA binding (3)
